Organism: Homo sapiens
Source: ChEA3 tissue library, lung
Content: genes co-expressed with the factor in samples of this tissue

Co-expressed genes (300):
YIPF4, ICA1L, SCRG1, ZNF557, DACT3, AP1M1, NUGGC, ST8SIA1, ANKRD30B, TSPAN10, PGBD4, ZNF383, GPR137C, FBXO48, TCEANC2, RP11-229P13.2, C3orf70, ZNF556, CNR2, SLC25A45, SLC28A2, EFCAB12, DNAL1, SCLY, TRIM72,
ZNF333, SLC15A1, C5AR2, NKAP, KIAA0586, SERAC1, FAM76A, ARIH1, GTF2IRD2, ZNF891, ZNF835, ZNF66, SFI1, ZNF284, ZNF483, SLC24A4, ZSWIM1, ANKS4B, DDX25, MIGA1, ALG14, TCF23, LYRM7, ANKS1B, NPFFR1,
PCDHGB6, DDX19A, INTS6, MMS22L, GPALPP1, GSTO2, WDR31, C5orf63, TAF8, LGI1, HEMK1, CELF4, GABPB2, ZNF268, PGPEP1, CA5A, ZNF527, EXOSC6, MAS1, FEM1A, MTO1, HNRNPA1P54, MTHFD2P1, ZBTB25, TVP23C,
ZNF500, PCDHB1, PEX26, CICP27, GPLD1, RPS3AP46, CPEB1, KCNMB1, ZNF26, ZFR2, ZNF506, CTD-2369P2.10, PDE11A, OPRK1, ZNF382, GDPGP1, TMEM266, XPNPEP3, PPIAL4G, SPIB, AP3B2, ADGRD2, TLCD2, TMEM120B, CEP43,
CSF2RA, XKR4, SCAND2P, SLC16A10, SUZ12P1, MEIOC, SIAE, CDKL1, RP11-111M22.2, GPR35, ZFP14, CATSPERG, LASP1NB, PRKN, AC111200.2, S1PR3, MRPS17P1, RPLP0P2, GCM1, ACSF3, DPP6, SLC1A6, VPS53, SPMIP5, GOLGA8R,
HYKK, ANKRD13D, NOX5, TCEANC, ZSCAN5A, KIF6, CNGB1, DBP, SLC25A48, BAG4, MYH7B, SRGAP2B, ZNF8, SLC29A4, PPIL6, RPS6KA5, CHAF1B, MOGAT3, MARCKSL1P2, EMX2, CCL16, DNASE1, MORN3, GREB1, ZNF7,
SLC4A1, NPHP1, SCUBE1, SLC35E3, OLA1P3, NANOG, ANKRD62, LRRC2, PSPN, RASGRP3, CELF5, ZNF667, TTI2, RSRC1, ATXN3, GPATCH2, ZNF320, CHST12, DNAI4, ZNF850, EFCAB11, KCNJ3, ARSG, CCNDBP1, ZNF419,
TRMT9B, A1BG, RND2, MOBP, HINFP, FKRP, BPNT1, MAPKBP1, ZNF578, ZNF568, PTCH2, RHD, ZNF277, RNFT2, AMT, OR7D2, ZNF200, ZNF638, ZNF3, CFAP251, ZNF674, SLC26A4, ZDHHC15, ZBTB8B, ARGFXP1,
FRRS1L, CRPPA, INPP5B, PLXDC1, ZNF546, CORIN, ZNF781, ZNF286B, TUBD1, SHF, RAD51D, CTC1, VTI1A, NOL9, KCNMB4, METTL21A, MGAT4C, HAMP, MSX1, TRIM73, RP11-503N18.5, PLCD4, SLC36A2, MITD1, NPAP1P3,
ACSM2B, RTCA, CYB561A3, CRYBB2P1, PLEKHJ1, NAALADL2, SFXN2, TTC7B, H3C12, ZNF793, ZNF652, AC002429.5, ABHD18, SULT1A1, OSBPL10, DR1, H4C1, PDE6A, PIAS2, SLITRK5, ATP6V0A2, TSLIG3C, CTD-2521M24.4, IL1RAPL1, FAM221A,
RP11-451G4.2, RILPL1, C15orf40, KLLN, USP8, DAND5, C4orf36, NIFKP4, ZNF549, AC098614.2, KAT7, AGO3, FKBP9P1, DRC8, HINT3, RP11-473P24.2, ZNF285, METTL2B, NOS1, H2BC26, METTL2A, ARL10, RAD52, SLC27A5, RP11-307A17.2,
RP11-15G8.1, RP11-628J14.1, EFR3B, ZNF321P, DMAC2L, CACNG8, BLTP3A, DNAJB5P1, PKD1L2, SEC22A, MICA, PPARA, OR51E2, H4C11, H4C2, SLC4A8, H2BC3, ZNF785, IGHVII-30-43, HMGN1P14, STXBP4, SLC25A16, ADCY2, PIGP, RP11-286N22.8

Transcription factor: KIN (Kin17 DNA and RNA binding protein)
